microRNA set: G Protein Signaling Pathways
Species: Homo sapiens
Database: miEAA, miRPathDB WikiPathways mature

microRNAs (18):
- hsa-miR-1-3p
- hsa-miR-1246
- hsa-miR-1268a
- hsa-miR-1268b
- hsa-miR-142-5p
- hsa-miR-181a-5p
- hsa-miR-195-5p
- hsa-miR-219b-5p
- hsa-miR-3138
- hsa-miR-331-3p
- hsa-miR-3922-5p
- hsa-miR-409-5p
- hsa-miR-520g-5p
- hsa-miR-5590-3p
- hsa-miR-585-3p
- hsa-miR-6505-5p
- hsa-miR-6816-3p
- hsa-miR-8074
